GO term: deacylase activity
Species: Xenopus tropicalis
Database: Gene Ontology annotations
Description: Catalysis of the reaction: R-CO-X + H2O = R-COOH + HX, hydrolysis of an acyl group or groups from a substrate molecule.
Identifier: GO:0160215
Parent terms: is a catalytic activity
Child terms with annotated genes: aminoacyl-tRNA deacylase activity (12); acyl-CoA hydrolase activity (19); deacetylase activity (26); NAD-dependent protein lysine deacylase activity (8); protein lysine delactylase activity (1)
Aspect: molecular function
Evidence codes: IBA biological aspect of ancestor

Genes annotated directly (1):
- pgap1 (post-GPI attachment to proteins 1): enables, IBA

Further genes annotated to more specific terms (58):
- sirt1 (sirtuin 1)
- acot9 (acyl-CoA thioesterase 9)
- ydjc (YdjC chitooligosaccharide deacetylase homolog)
- hdac7 (histone deacetylase 7)
- vars2 (valyl-tRNA synthetase 2, mitochondrial)
- hdac5 (histone deacetylase 5)
- vars1 (valyl-tRNA synthetase 1)
- iars2 (isoleucyl-tRNA synthetase 2, mitochondrial)
- LOC100497580 (acyl-coenzyme A amino acid N-acyltransferase 1)
- LOC100488333
- sirt3.2 (sirtuin (silent mating type information regulation 2 homolog) 3, gene 2)
- adprs (ADP-ribosylserine hydrolase)
- acot12 (acyl-CoA thioesterase 12)
- acot11 (acyl-CoA thioesterase 11)
- aars1 (alanyl-tRNA synthetase 1)
- LOC100497260 (acyl-coenzyme A amino acid N-acyltransferase 2)
- aars2 (alanyl-tRNA synthetase 2, mitochondrial)
- hdac10 (histone deacetylase 10)
- sirt2 (sirtuin 2)
- acot13 (acyl-CoA thioesterase 13)
- sirt7 (sirtuin 7)
- hdac11 (histone deacetylase 11)
- LOC116408197 (acyl-coenzyme A amino acid N-acyltransferase 2-like)
- pigl (phosphatidylinositol glycan anchor biosynthesis class L)
- sirt5 (sirtuin 5)
- hdac4 (histone deacetylase 4)
- hdac9 (histone deacetylase 9)
- LOC101735170 (acyl-coenzyme A thioesterase THEM4)
- pla2g6 (phospholipase A2 group VI)
- baat (bile acid-CoA:amino acid N-acyltransferase)
- ndst3 (N-deacetylase/N-sulfotransferase (heparan glucosaminyl) 3)
- sirt4 (sirtuin 4)
- ndst1 (N-deacetylase/N-sulfotransferase (heparan glucosaminyl) 1)
- LOC100497738 (acyl-coenzyme A amino acid N-acyltransferase 2)
- amdhd2 (amidohydrolase domain containing 2)
- aarsd1 (alanyl-tRNA synthetase domain containing 1)
- ndst2 (N-deacetylase/N-sulfotransferase (heparan glucosaminyl) 2)
- lars1 (leucyl-tRNA synthetase 1)
- hdac8 (histone deacetylase 8)
- LOC100497423 (acyl-coenzyme A amino acid N-acyltransferase 2)
- sirt6 (sirtuin 6)
- LOC100498625 (acyl-coenzyme A thioesterase 5)
- ndst4 (N-deacetylase/N-sulfotransferase (heparan glucosaminyl) 4)
- iars1 (isoleucyl-tRNA synthetase 1)
- hdac2 (histone deacetylase 2)
- acot8 (acyl-CoA thioesterase 8)
- prorsd1 (prolyl-tRNA synthetase associated domain containing 1)
- sirt3 (sirtuin 3)
- dtd2 (D-tyrosyl-tRNA deacylase 2 (putative))
- hdac1 (histone deacetylase 1)
- hdac3 (histone deacetylase 3)
- LOC100496940 (acyl-coenzyme A amino acid N-acyltransferase 2)
- acot7 (acyl-CoA thioesterase 7)
- hdac6 (histone deacetylase 6)
- lars2 (leucyl-tRNA synthetase 2)
- dtd1 (D-aminoacyl-tRNA deacylase 1)
- hibch (3-hydroxyisobutyryl-CoA hydrolase)
- acot2 (acyl-CoA thioesterase 2)
